Organism: Homo sapiens
Source: ChEA3 tissue library, upper GI
Content: genes co-expressed with the factor in samples of this tissue

Co-expressed genes (300):
RP11-161H23.8, ASB16, ZNF449, TMA7, CBX1, RP11-566K19.8, PEG3, PHKA2, TSACC, RP11-57C13.5, DDT, KBTBD7, FFAR1, HMGB1P24, RP11-844P9.2, ANAPC10P1, RPL12P1, COL24A1, MRPS18C, OR8B1P, YBEY, MTIF3, BBS12, ZNF738, RP11-446P9.1,
POGZ, MN1, LOXL3, ANKRD31, ZBP1, GAB1, SNRNP35, CD6, ATAD2B, PRR5-ARHGAP8, SMIM45, RP11-302F12.1, RPL37A, AMD1P4, DDTL, AMOT, ATG14, C18ORF21, LEO1, RPL11, PLIN1, APELA, ATF2, PLA2G12A, NOL8,
COL14A1, RPS3AP26, RPL31, ABCG5, NLGN4X, GMNN, NOP56P3, RPL32, PGPEP1L, RPS12, RPL10AP1, THSD7A, NANOGNBP3, DNAJC15, CPQ, HSPA1A, IZUMO1, CWC25, FOS, CLEC11A, IL17RD, MVB12A, HYPK, RPS26P13, SFMBT2,
MEIS1, TAF7, ZNF618, CHRM5, KMT2E, NRIP3, IL18BP, CNTFR, GPCPD1, SOST, AC017081.1, AC017081.3, RP11-757C15.4, ZCCHC4, PARP4P2, N4BP2L2, CSAD, ANOS1, MFAP2, RPL41, RPL35A, TIA1, TVP23A, ZNF554, NTAN1,
FBXO5, PLEKHG2, IL17B, SPPL3, TSPAN12, KATNBL1, GATAD2B, ZBTB10, RPS27, ZFHX4, PLAG1, PPIAL4D, CTD-2036J7.1, RPL10, DENND2A, LOXL1, CCDC22, WDR83, TMEM116, METTL6, COMMD10, TWIST2, RPL21P129, SCAND1, CDH11,
NCKAP5, AXIN2, ZNF521, RHEB, TRIM33, ENPP7P10, ELOCP33, CARF, CHD1, CTD-2192J16.15, SLAIN1, VEGFD, ABCG2, KRT8P51, BMP4, CAMLG, BRDT, ETNK1, AHI1, AP4B1, METTL23, MRPL54, PHF21A, LTBP4, EMSY,
IGF2BP2, HNRNPDL, HBS1L, DGAT1, RPS12P27, CPXM1, MRPL22, AD000671.6, RP11-118B18.3, SALL4, STARD3NL, PPP1R9A, ST8SIA4, RPS15A, NDUFAF3, RP1-102E24.1, WHAMMP2, GGH, GPC6, RP11-1094M14.1, METTL15, FRMD8P1, RPS29, ZNF300P1, RPS28,
WSB1, CHST13, ZNF366, CCDC15, PTN, TOMM5, SLA2, MIS18BP1, RP11-112N19.2, FARS2, SKIC8, COA5, RNF5, ZNF529, NFYC, ZNF883, HSPBP1, CBX4, ZNF708, IP6K2, HNRNPA3P9, SLC26A11, SNX7, HDAC9, ACSS3,
CYCSP4, ZFYVE16, MAP3K7CL, DNAJC30, ZNF286A, SMYD3, RPUSD2, CYGB, SLC27A5, ACSL6, MS4A15, RP4-675G8.3, APPL2, RP11-814E24.3, SMARCE1, DACH2, BAZ2B, NDUFA2, RADIL, ZNG1F, VCAN, RPS12P5, CYP2C19, ASXL3, CHD6,
SNRPC, RPL36, MFAP4, DOCK8-AS1, C5orf63, FTH1P3, AGXT, ARID2, KCNT2, CEP97, RP11-613F7.1, PMS2P3, MTRNR2L12, PTPDC1, GPR156, KANK4, MAN1C1, H3-3A, GPR3, RPL27A, RP11-259P15.1, HTR5BP, COLGALT2, NPAP1P2, PREPL,
SUV39H2, SYT15, FMNL3, TMTC2, APH1B, ZFP28, RPLP1, FBXW8, ZNF467, RP11-567M21.3, NEIL3, TCIM, FAM186A, POFUT3, DPY19L3, AC107983.4, ARK2C, RP3-423B22.5, ANKRD36BP1, WDR89, BTF3, TCEAL7, UBE2J2, RP11-21G15.1, AC010468.1,
RP11-763B22.3, ZNF470, ZNF559-ZNF177, ESD, YIPF2, DDX53, RASA2, ZDHHC6, ZNF184, GSTA4, ADGRL2, RERGL, BCL2L15, G2E3, RPL19P21, SEPTIN5, SIAH1, AC090154.1, EIF1B, PNN, MIIP, AC118758.1, CEP95, RPL24, HSD17B7

Transcription factor: ZNF300 (zinc finger protein 300)
